# tyrosinemia

Organism: Xenopus laevis
Source: Alliance of Genome Resources disease annotations
Evidence codes: IEA electronic annotation

An amino acid metabolic disorder that involves impaired break down of the amino acid tyrosine.

Associated genes (2):
- tat.L (tyrosine aminotransferase L homeolog): implicated via orthology, IEA based on TAT (Hsa)
- tat.S (tyrosine aminotransferase S homeolog): implicated via orthology, IEA based on TAT (Hsa)

Further genes annotated to more specific terms (4):
- fah.S (fumarylacetoacetate hydrolase (fumarylacetoacetase) S homeolog)
- hpd.L (4-hydroxyphenylpyruvate dioxygenase L homeolog)
- hpd.S (4-hydroxyphenylpyruvate dioxygenase S homeolog)
- fah.L (fumarylacetoacetate hydrolase (fumarylacetoacetase) L homeolog)

Identifier: DOID:9275
Synonyms: FAH deficiency; fumarylacetoacetase deficiencies; fumarylacetoacetase deficiency; fumarylacetoacetase deficiency disease; fumarylacetoacetase deficiency diseases; Hereditary Tyrosinemia
Parent terms: is a Metabolic Brain Diseases, Inborn; is a amino acid metabolic disorder
Child terms with annotated genes: tyrosinemia type II (2); tyrosinemia type I (2); tyrosinemia type III (2); hawkinsinuria (2)
